response to carbon monoxide
Rattus norvegicus, Gene Ontology annotations

Any process that results in a change in state or activity of a cell or an organism (in terms of movement, secretion, enzyme production, gene expression, etc.) as a result of a carbon monoxide (CO) stimulus.

Identifier: GO:0034465
Parent terms: is a response to oxygen-containing compound
Child terms with annotated genes: cellular response to carbon monoxide (2)
Aspect: biological process
Evidence codes: IEP expression pattern; ISO sequence orthology

Genes annotated directly (7):
- Chrna3 (cholinergic receptor nicotinic alpha 3 subunit): involved in, IEP PMID:24704181
- Cycs (cytochrome c, somatic): involved in, IEP PMID:6317876
- Egr1 (early growth response 1): involved in, IEP PMID:16551742
- Il10 (interleukin 10): involved in, IEP PMID:20622590
- Kcnma1 (potassium calcium-activated channel subfamily M alpha 1): involved in, ISO
- Sod1 (superoxide dismutase 1): involved in, IEP PMID:19580685
- Xdh (xanthine dehydrogenase): involved in, IEP PMID:8248931

Further genes annotated to more specific terms (2):
Dnm2 Hif1a
